ZNF37A (zinc finger protein 37A)
Homo sapiens, ChEA3 tissue library, urinary

Content: genes co-expressed with the factor in samples of this tissue

Co-expressed genes (300):
INTU, DDHD1, LCLAT1, NOPCHAP1, FRK, POU5F2, ADAM32, ZNF37BP, ZNF480, ZSCAN30, CFAP69, PUS7L, NXNL2, ZDHHC15, ZNF519, CCDC169, CCDC122, TEX9, ZC3H11D, TIGD1, CYB5R4, SPATA6L, ZNF780A, B4GALNT2, CCDC144A,
CCDC125, MTRFR, EFHC1, RPAP2, AL023806.1, FAM241A, STK33, TPH2, ZNF493, SLFN12L, ZNF471, ODF2L, FAM228B, TECRL, TRAPPC3L, SHISA9, ALG11, FGF13, MIPOL1, AKR1B15, ASTN2, IGFL4, KYNU, EFCAB6, ATP9B,
ERVW-1, CYP46A1, ZNF670-ZNF695, TMC2, CTD-2554C21.2, KIAA1328, C4BPB, KPNA5, PRDM7, KCNV1, SRD5A1, EPPIN, FBXO15, ALPK1, ZNF280D, RP1-76C18.1, ZNF585A, CCDC30, ZNF562, AP002962.1, INO80C, SZT2, OLA1P3, LCN15, RP11-749H20.3,
KLRD1, UNC80, TMEM212, CYB5R5, RP11-124L9.2, MYLK3, FSIP2, CCDC90B, NEGR1, EFCAB3, SCART1, AC008072.1, ADAMTSL3, PGBD2, SULT1B1, CCDC83, TCAF2, WDPCP, ANKRD20A19P, RP11-484L7.2, GADL1, ZNF470, SPTLC3, CLN5, TTC7B,
AC073333.1, ASB3, HTRA4, CSPG4P12, RP11-536C10.3, HELB, DYNAP, NEDD4, ZNF571, STK3, POC1B, HTN1, KIAA2012, GSTO2, ZNF429, RP11-47I22.4, SFT2D2, HTN3, GALR1, PCDHA4, SHC4, ZNF611, PARP15, SLC22A25, C12orf76,
PPIP5K2, UGGT2, CDKL5, WHAMMP3, NFX1, SERPINA10, ABCC9, RP11-455G16.1, RP11-453N18.1, TMEM182, HLA-DQA1, DNAJC10, EFCAB5, POFUT3, CSMD3, FAM47E, ATP10B, RDH16, ABCA9, ZNF426, C8orf34, WTIP, WHAMMP2, REDIC1, KCNB1,
UTS2B, ZNF200, ZNF736, CAPS2, FER, POTEC, LHFPL5, NAPG, RPL3L, KCNE4, DLEU1, FNTA, CTD-2311M21.2, ZFP14, PDE6A, SPINK9, ZNF224, ZBTB37, APOL4, PPP5D1P, LINC02898, DELEC1, RASEF, AMN1, RGSL1,
REL, PATE4, HNRNPA1P54, CA5B, TOGARAM2, PEAK1, TRIM4, LINS1, USP33, TBC1D32, CTCFL, OPHN1, MYORG, ARHGAP15, VNN3P, CCDC144BP, STK31, SOD2, ACSF3, BCAS3, GOLGA2P5, TPM3P9, ZNF268, ATXN3, CMSS1,
CFLAR, ANGEL2, AL136097.1, ZNF549, PGM5P2, ASB4, EYS, ZNF788P, HLA-L, RP11-9J18.1, RNASEL, TBC1D8B, RP11-74M13.4, CHRM5, GCSAML, CECR7, ZNF225, TEX35, CYP3A5, TFPI, ZNF546, IQCF3, RP11-646I6.3, PRDM5, CRYBB2P1,
REV3L, TPRXL, AC009060.1, TTC34, ZNF292, FAM186A, RP5-1000K24.2, LDHAL6CP, RP11-169L17.3, RP11-308D16.2, FAM227B, MAB21L3, ACOT11, AC000367.1, RP11-10O17.1, KLF8, METTL8, RP11-1023L17.1, ADGB, SDCCAG8, GLB1L3, TMEM236, ALG9, ZNF333, RP11-619A10.1,
MOSPD2, USP15, RP11-15J10.8, KRABD5, PIK3C3, VPS13B, HERC2P9, TBCK, RUFY2, NBPF9, ZNF44, ZNF430, GK5, ZNF568, GVQW1, TRABD2A, ZC3H8, CATSPERB, NWD1, C12orf60, RP5-1063M23.3, WFDC1, MCM9, ZNF506, LINC00680,
CRACR2A, CFAP92, ZNF26, ARHGEF9, RPS4XP5, ZNF605, FTO, MLANA, NPAP1, NAV3, CLLU1, FAM111B, ZNF621, SSBP2, SYT15, ZNF100, ESR2, ZNF264, INTS6, SNX18P3, TCTN1, BAZ2B, REXO1L1P, MCPH1, CORIN
